Organism: Xenopus tropicalis
Source: Gene Ontology annotations
Aspect: cellular component
Evidence codes: IBA biological aspect of ancestor; IEA electronic annotation

Genes annotated directly (3):
- chchd6 (coiled-coil-helix-coiled-coil-helix domain containing 6): part of, IEA
- immt (inner membrane protein, mitochondrial): part of, IBA
- micos10 (mitochondrial contact site and cristae organizing system subunit 10): part of, IEA

Genes annotated directly: part of, IEA; IBA (4):
apoo, apool, chchd3, micos13

GO term: MICOS complex
Mitochondrial inner membrane complex involved in maintenance of crista junctions, inner membrane architecture, and formation of contact sites to the outer membrane. In Saccharomyces cerevisiae the complex has six subunits: MIC10, MIC12, MIC19, MIC26, MIC27, and MIC60.
Identifier: GO:0061617
Synonyms: Fcj1 complex; MINOS complex; mitochondrial contact site and cristae organizing system; MitOS complex
Parent terms: is a inner mitochondrial membrane protein complex
